RNA polymerase III preinitiation complex assembly
Caenorhabditis elegans, Gene Ontology annotations

The formation of a large multiprotein-DNA complex that self-assembles on a tRNA gene through the sequential recruitment of the general initiation factors that compose the preinitiation complex (PIC), (which includes BDP1, BRF1, TBP, TFIIIC in human). The PIC engages RNA polymerase III on its DNA template strand and sparks polymerization of the first few RNA nucleotides.

Identifier: GO:0070898
Synonyms: RNA polymerase III transcription PIC biosynthesis; RNA polymerase III transcription PIC formation; RNA polymerase III transcriptional preinitiation complex assembly; RNA polymerase III transcriptional preinitiation complex formation
Parent terms: is a transcription preinitiation complex assembly; part of transcription initiation at RNA polymerase III promoter
Aspect: biological process
Evidence codes: IBA biological aspect of ancestor

Genes annotated directly (1):
- vep-1 (Myb-like domain-containing protein): involved in, IBA
